high-affinity IgE receptor activity
Rattus norvegicus, Gene Ontology annotations

Combining with high affinity with an immunoglobulin of the IgE isotype via the Fc region, and transmitting the signal from one side of the membrane to the other to initiate a change in cell activity.

Identifier: GO:0019768
Synonyms: high affinity IgE receptor activity
Parent terms: is a IgE receptor activity
Aspect: molecular function
Evidence codes: IBA biological aspect of ancestor; ISO sequence orthology; TAS traceable author statement

Genes annotated directly (1):
- Fcer1a (Fc epsilon receptor Ia): enables, TAS PMID:2522441; IBA; ISO
